# extracellular region

Organism: Homo sapiens
Source: Harmonizome dataset LOCATE Predicted Protein Localization Annotations
Set type: cellular component
Association: protein-cellular component associations by sequence similarity to localization sequences
Measurement: association by computational motif search

The space external to the outermost structure of a cell. For cells without external protective or external encapsulating structures this refers to space outside of the plasma membrane. This term covers the host cell environment outside an intracellular parasite. (Gene Ontology, GO_0005576)

Genes (2137):
A2M, A2ML1, ABCA13, ABHD12B, ABL1, ABLIM1, ACKR1, ACRV1, ADAM10, ADAM11, ADAM12, ADAM15, ADAM17, ADAM19, ADAM20, ADAM22, ADAM23, ADAM28, ADAM29, ADAM30, ADAM32, ADAM33, ADAM7, ADAM8, ADAM9,
ADAMDEC1, ADAMTS1, ADAMTS12, ADAMTS13, ADAMTS14, ADAMTS15, ADAMTS17, ADAMTS18, ADAMTS19, ADAMTS2, ADAMTS20, ADAMTS3, ADAMTS4, ADAMTS5, ADAMTS6, ADAMTS7, ADAMTS8, ADAMTS9, ADAMTSL1, ADAMTSL2, ADAMTSL4, ADAMTSL5, ADCYAP1, ADGRA2, ADGRE3,
ADGRE4P, ADGRF1, ADGRF5, ADIG, ADIPOQ, ADM, AEBP1, AFM, AFP, AGBL5, AGER, AGK, AGR2, AGRN, AGRP, AGTRAP, AHSG, ALB, ALCAM, ALG12, ALKAL1, ALKAL2, AMBN, AMBP, AMELX,
AMELY, AMH, AMMECR1, AMY1A, AMY2A, AMY2B, ANAPC11, ANG, ANGEL1, ANGPT1, ANGPT2, ANGPT4, ANGPTL1, ANGPTL2, ANGPTL3, ANGPTL4, ANGPTL5, ANGPTL7, ANK1, ANKRD36B, ANKRD39, ANOS1, ANP32A-IT1, ANPEP, APMAP,
APOA2, APOB, APOC1, APOC2, APOC3, APOC4, APOD, APOE, APOH, APOL3, APOL4, APOL5, APOL6, APOM, APOOP5, APP, ARF3, ARL14EP, ARPC1B, ART3, ART4, ARTN, ASIP, ASPNAT, ASTN1,
ATF3, ATM, ATRAID, AVP, BAMBI, BCAN, BCL6, BDNF, BET1L, BGLAP, BKGD, BLCAP, BMI1, BMP1, BMP10, BMP15, BMP2, BMP4, BMP5, BMP6, BMP7, BMP8A, BMP8B, BMS1P1, BPI,
BPIFA2, BPIFA3, BPIFB1, BPIFB2, BPIFB3, BPIFB4, BPIFB6, BPTF, BRF1, BRICD5, BRINP2, BSDC1, BTC, BTLA, BTN1A1, C11orf16, C17orf58, C17orf67, C1GALT1, C1orf159, C1orf56, C1QA, C1QB, C1QC, C1QL1,
C1QL2, C1QL3, C1QL4, C1QTNF1, C1QTNF2, C1QTNF3, C1QTNF4, C1QTNF5, C1QTNF6, C1QTNF7, C1QTNF8, C1QTNF9, C1QTNF9B, C1R, C1S, C2, C20orf173, C2CD4B, C2orf66, C3, C3P1, C4A, C4B, C4BPB, C4B_2,
C4orf51, C5, C5orf46, C5orf63, C6, C7, C8A, C8B, C9, C9orf163, CACHD1, CACNA1B, CACNA2D4, CACNG1, CADM1, CADM2, CADM3, CALCA, CALCB, CALHM4, CAMP, CAPN15, CAPRIN2, CARTPT, CASP1P2,
CASP9, CBLIF, CBLN1, CBLN2, CBLN3, CBLN4, CC2D1B, CCDC126, CCDC163, CCDC69, CCK, CCL1, CCL11, CCL13, CCL14, CCL15, CCL16, CCL17, CCL18, CCL19, CCL2, CCL20, CCL21, CCL22, CCL23,
CCL24, CCL25, CCL26, CCL27, CCL28, CCL3, CCL3L1, CCL3L3, CCL4, CCL4L1, CCL5, CCL7, CCL8, CCN1, CCN2, CCN3, CCN4, CCN5, CCN6, CD109, CD14, CD163L1, CD164, CD164L2, CD1E,
CD200R1, CD209, CD24, CD24P4, CD27, CD300LF, CD302, CD37, CD4, CD40, CD44, CD46, CD5, CD58, CD59, CD5L, CD63, CD7, CD72, CD79A, CD82, CD86, CD8A, CD99, CDA,
CDC37P1, CDC42SE1, CDC7, CDCP2, CDNF, CDPF1, CELA3A, CELA3B, CELF2-AS1, CELP, CENPS, CER1, CETP, CFB, CFH, CFHR1, CFHR2, CFHR3, CFHR4, CFHR5, CFI, CFP, CGA, CGB1, CGB3,
CGB7, CGRRF1, CHAD, CHCHD2P8, CHGA, CHGB, CHIA, CHIT1, CHODL, CHORDC1, CHRD, CHRDL1, CHRDL2, CHST13, CHURC1, CILP, CKLF, CLBA1, CLCA3P, CLCN6, CLDN10, CLDN17, CLEC18A, CLEC18B, CLEC18C,
CLEC1B, CLEC2B, CLEC2L, CLEC3A, CLEC4D, CLEC4E, CLEC4F, CLEC4M, CLEC5A, CLPS, CLPSL1, CLU, CLUL1, CMA1, CMC2, CMTM3, CNIH1, CNIH3, CNMD, CNPY3, CNTNAP3, COA5, COA6, COG3, COL10A1,
COL11A1, COL11A2, COL14A1, COL18A1, COL1A1, COL1A2, COL21A1, COL24A1, COL26A1, COL27A1, COL2A1, COL3A1, COL4A6, COL5A1, COL5A2, COL5A3, COL6A1, COL6A2, COL6A3, COL6A6, COL7A1, COL8A1, COL8A2, COL9A1, COLEC11,
COLQ, COMP, CORT, CP, CPA1, CPA2, CPA3, CPA4, CPA5, CPA6, CPAMD8, CPB1, CPB2, CPED1, CR1, CR1L, CR2, CRB1, CRB2, CRCT1, CREB3L1, CRELD2, CRH, CRHR2, CRIM1,
CRIP3, CRIPAK, CRISP1, CRISP2, CRISP3, CRISPLD1, CRISPLD2, CRLF2, CRYGA, CSF1, CSF2, CSF2RA, CSF3, CSH1, CSH2, CSHL1, CSMD2, CSMD3, CSN2, CSN3, CSNK1A1, CSRNP3, CST1, CST11, CST2,
CST3, CST4, CST5, CST6, CST7, CST8, CST9L, CSTL1, CTBP1-DT, CTBS, CTLA4, CTRB1, CTRC, CTRL, CTSB, CTSL, CUBN, CX3CL1, CXADR, CXADRP1, CXCL1, CXCL10, CXCL11, CXCL12, CXCL13,
CXCL14, CXCL17, CXCL2, CXCL3, CXCL5, CXCL8, CXorf38, CXXC1P1, CYB5D2, CYBRD1, CYP1B1-AS1, CYP21A2, CYREN, DAGLA, DAGLB, DAND5, DAOA, DAPP1, DBH, DCD, DCN, DCT, DDIAS, DDIT4L, DDOST,
DECR2, DEFA1, DEFA3, DEFA5, DEFA6, DEFB1, DEFB103B, DEFB104A, DEFB105A, DEFB106A, DEFB107A, DEFB108B, DEFB109B, DEFB110, DEFB112, DEFB113, DEFB114, DEFB115, DEFB116, DEFB118, DEFB119, DEFB121, DEFB123, DEFB124, DEFB125,
DEFB126, DEFB127, DEFB128, DEFB130A, DEFB131A, DEFB132, DEFB133, DEFB134, DEFB135, DEFB136, DEFB4A, DENND4B, DHRS4-AS1, DIAPH2-AS1, DIP2C, DIPK1A, DIPK1C, DKK1, DKK2, DKK3, DKK4, DKKL1, DLK1, DLK2, DMAC2L,
DMBT1, DMKN, DNAJB14, DNAJB9, DNASE1, DRICH1, DSCR10, DSEL, DUS4L, DYNLT1, DYNLT2B, DZANK1, EBPL, ECM1, ECM2, EDA2R, EDAR, EDDM3A, EDDM3B, EDIL3, EDN1, EDN2, EDN3, EEF1A1P33, EFEMP2,
EGF, EGFEM1P, EGFL6, EGFL7, EGFL8, EIF6, ELANE, ELAPOR1, EMC8, EMID1, EMILIN1, EMILIN2, ENDOU, ENHO, ENPP2, ENPP3, ENTREP1, EPB42, EPCAM, EPCIP, EPO, EPPIN, EQTN, ERBB2, ERC2-IT1,
ERCC5, ERCC6L2, EREG, ERFE, ERLEC1, ERLIN1, ERMAP, ERN1, ERP29, ESM1, ESRRG, EVA1C, EXOG, F10, F11, F12, F13A1, F13B, F2, F5, F7, F8, F9, FAAP100, FADD,
FAM120B, FAM163A, FAM174A, FAM174B, FAM174C, FAM178B, FAM201B, FAM209B, FAM215B, FAM24A, FAM24B, FAM3A, FAM3C, FAM53C, FAM76A, FAM76B, FAP, FAS, FAXDC2, FBLN1, FBLN2, FBLN5, FBLN7, FBN2, FBN3,
FBXL13, FBXL16, FBXL17, FBXL19, FBXL6, FBXO46, FBXO5, FCF1, FCN1, FCN2, FCN3, FCRLA, FDCSP, FETUB, FGA, FGB, FGD4, FGF1, FGF10, FGF11, FGF12, FGF13, FGF14, FGF16, FGF17,
FGF18, FGF19, FGF2, FGF20, FGF21, FGF22, FGF23, FGF3, FGF4, FGF5, FGF6, FGF7, FGF8, FGF9, FGFBP1, FGFBP2, FGFBP3, FGFR1, FGG, FGL1, FGL2, FHL2, FIBCD1, FLCN, FLJ11292,
FLJ13224, FLJ34521, FLJ46836, FLT3LG, FN1, FNDC10, FNDC7, FOLR1, FOLR2, FOLR3, FRAS1, FRMPD2, FRRS1, FRZB, FSHB, FST, FSTL1, FTO, FUCA2, FXYD4, FYCO1, G2E3, GABRB1, GABRQ, GAGE1,
GAL, GAS6, GAST, GATD1, GBGT1, GC, GCG, GCSAML, GDE1, GDF1, GDF10, GDF11, GDF15, GDF2, GDF3, GDF5, GDF6, GDF7, GDF9, GDNF, GDPD1, GDPD2, GDPD3, GDPD4, GDPD5,
GET4, GFRA1, GFRA2, GFRA3, GFRA4, GGT8P, GH1, GH2, GHRH, GHRL, GIP, GKN1, GKN2, GLIPR1, GLIPR1L1, GLIPR1L2, GLIPR2, GLYCAM1, GNLY, GNRH1, GP2, GP6, GPA33, GPC1, GPCPD1,
GPHA2, GPHB5, GPIHBP1, GPM6A, GPR155, GPR15LG, GPRC5C, GPX3, GREM1, GREM2, GRIA3, GRN, GRP, GSG1, GSG1L, GTF2H2B, GUCA2A, GUCY1A1, GUSBP3, GZMB, GZMK, HABP2, HAMP, HAPLN1, HAPLN2,
HAVCR2, HBEGF, HCRT, HCST, HEG1, HELZ2, HERC2P3, HERC4, HFE, HGF, HGFAC, HHIP, HHIPL2, HHLA2, HILPDA, HLA-DRB4, HMCN1, HMCN2, HPN, HPX, HS6ST3, HSD17B7, HSPA14, HSPG2, HTN1,
HTN3, HTRA1, HTRA3, HTRA4, HYAL1, IAPP, IBSP, ICOS, IDS, IFI27L2, IFI30, IFI6, IFNA1, IFNA10, IFNA13, IFNA16, IFNA17, IFNA2, IFNA21, IFNA4, IFNA5, IFNA6, IFNA7, IFNA8, IFNB1,
IFNE, IFNG, IFNK, IFNL1, IFNL2, IFNL3, IFNW1, IGF2, IGFBP1, IGFBP2, IGFBP3, IGFBP4, IGFBP5, IGFBP6, IGFBP7, IGFBPL1, IGFL1, IGFL2, IGFL3, IGFLR1, IGIP, IGSF6, IL10, IL12A, IL12B,
IL12RB1, IL13, IL13RA2, IL15, IL17A, IL17B, IL17C, IL17D, IL17F, IL17RB, IL17RE, IL17REL, IL18, IL18BP, IL18R1, IL19, IL1A, IL1B, IL1RN, IL2, IL21, IL22, IL22RA2, IL25, IL26,
IL2RA, IL3, IL33R, IL36A, IL36B, IL36G, IL37, IL38, IL3RA, IL4, IL5, IL6, IL7, IL9, ILDR1, INA, INGX, INHA, INHBA, INS, INSC, INSL4, INSL5, INSRR, INTS3,
IRF2BPL, ISM2, ITFG2, ITGB2, ITLN1, ITLN2, ITM2A, ITM2B, ITM2C, IZUMO1, IZUMO4, JTB, KAZALD1, KCND1, KCP, KCTD9, KDELR2, KDM1B, KHDC1, KIF19, KIR2DS2, KIRREL3, KISS1, KITLG, KLK1,
KLK11, KLK12, KLK13, KLK14, KLK15, KLK2, KLK3, KLK4, KLK5, KLK6, KLK7, KLK8, KLK9, KLKB1, KLRC1, KLRC2, KLRD1, KNG1, KPLCE, KPRP, KREMEN2, KRT31, KRT32, KRT33A, KRT33B,
KRT35, KRT36, KRT37, KRT38, KRT40, KRT81, KRT82, KRT83, KRT85, KRT86, KRTAP1-3, KRTAP1-5, KRTAP10-1, KRTAP10-10, KRTAP10-11, KRTAP10-12, KRTAP10-2, KRTAP10-3, KRTAP10-4, KRTAP10-6, KRTAP10-7, KRTAP10-8, KRTAP11-1, KRTAP12-1, KRTAP12-2,
KRTAP12-3, KRTAP12-4, KRTAP13-1, KRTAP13-3, KRTAP13-4, KRTAP15-1, KRTAP17-1, KRTAP19-1, KRTAP19-2, KRTAP19-3, KRTAP19-4, KRTAP19-6, KRTAP19-7, KRTAP2-2, KRTAP20-1, KRTAP20-2, KRTAP21-1, KRTAP21-2, KRTAP22-1, KRTAP22-2, KRTAP24-1, KRTAP26-1, KRTAP3-1, KRTAP3-2, KRTAP3-3,
KRTAP4-1, KRTAP4-11, KRTAP4-12, KRTAP4-2, KRTAP4-3, KRTAP4-4, KRTAP4-5, KRTAP4-6, KRTAP4-7, KRTAP4-8, KRTAP4-9, KRTAP5-1, KRTAP5-10, KRTAP5-11, KRTAP5-2, KRTAP5-3, KRTAP5-4, KRTAP5-5, KRTAP5-6, KRTAP5-7, KRTAP5-8, KRTAP5-9, KRTAP6-1, KRTAP6-2, KRTAP7-1,
KRTAP8-1, KRTAP9-2, KRTAP9-3, KRTAP9-4, KRTAP9-8, KRTAP9-9, L1CAM, LACRT, LAIR2, LALBA, LAMA1, LAMA2, LAMA3, LAMA4, LAMA5, LAMB1, LAMB2, LAMB3, LAMB4, LAMC1, LAMC2, LAMC3, LASP1, LAT, LAT2,
LAYN, LBP, LCE1A, LCE1B, LCE1C, LCE1D, LCE1E, LCE1F, LCE2A, LCE2B, LCE2C, LCE3A, LCE3B, LCE3C, LCE3D, LCE3E, LCE4A, LCE5A, LCN1, LCN10, LCN12, LCN1P1, LCN9, LDLRAD2, LDLRAD3,
LEAP2, LECT2, LEFTY1, LEFTY2, LENG8, LEP, LEPR, LEPROTL1, LGALS1, LGALS12, LGALS13, LGALS14, LGALS9C, LHB, LHFPL1, LHFPL2, LHX1, LIF, LILRA2, LIMS2, LINC00114, LINC00174, LINC00207, LINC00410, LINC00474,
LINC00544, LINC00632, LINC00705, LINC00869, LINC00879, LINC00922, LINC01098, LINC01138, LINC01191, LINC01376, LINC01559, LINC01560, LINC01600, LINC02210, LINC02860, LINC02868, LINC02873, LINC02901, LINC02911, LIPC, LIPG, LIPH, LIPI, LMO1, LMO3,
LOC100996763, LOC145837, LOC149950, LOC200726, LOC283682, LOC285847, LOC345051, LOC388572, LOC389033, LOC399716, LOC400682, LOC401052, LOC402036, LOC440704, LOC440786, LOC440896, LOC441155, LOC441259, LOC441722, LOC642262, LOC643043, LOC643496, LOC643784, LOC644285, LOC644662,
LOC644919, LOC644925, LOC645357, LOC646071, LOC646241, LOC646388, LOC646629, LOC646762, LOC646870, LOC647264, LOC653453, LOC653602, LOC653712, LOX, LOXL1, LOXL2, LOXL3, LOXL4, LPA, LPAL2, LPL, LRIT2, LRP1, LRP10, LRP11,
LRP2, LRP3, LRP4, LRP8, LRRC2-AS1, LRRC28, LRRC38, LRRC3B, LRRC8B, LRRK1, LRRN4CL, LST1, LTA, LTA4H, LTBP1, LTBP3, LTBP4, LTBR, LTF, LXN, LY6D, LY6E, LY6G5C, LY6G6C, LY6G6D,
LY6G6E, LY6H, LY75, LY75-CD302, LY86, LY9, LY96, LYG2, LYNX1, LYPD1, LYPD2, LYPD3, LYPD4, LYPD5, LYPD6, LYPD6B, LYVE1, LYZ, LYZL1, LYZL2, LYZL4, LYZL6, M6PR, MAMDC2, MANSC1,
MARK2P10, MASP1, MASP2, MATCAP1, MATN1, MATN2, MATN4, MAVS, MBL2, MBNL1-AS1, MBNL2, MCAM, MCOLN1, MDGA1, MDK, MDM2, MED20, MEGF10, MEGF8, MEGF9, MELTF, MEPE, METRN, METRNL, MFAP1,
MFAP2, MFAP4, MFAP5, MFGE8, MFRP, MGAT5B, MGC27382, MGP, MIA, MIA3, MID2, MINDY3, MIR17HG, MIR3667HG, MIR924HG, MIR99AHG, MIS18A, MKRN2, MLLT11, MLN, MMP1, MMP11, MMP12, MMP13, MMP14,
MMP15, MMP16, MMP17, MMP19, MMP2, MMP20, MMP23B, MMP25, MMP27, MMP28, MMP3, MMP7, MMP8, MMP9, MMRN1, MOG, MOK, MOXD1, MPIG6B, MPZ, MRNIP, MRPL48, MSMB, MSRB3, MST1,
MSTN, MSTO1, MT1A, MT1B, MT1DP, MT1F, MT1G, MT1H, MT1HL1, MT1IP, MT1JP, MT1L, MT1M, MT1P3, MT1X, MT2A, MT3, MT4, MTAP, MTRF1, MTURN, MUC1, MUC13, MUC19, MUC2,
MUC3B, MUC4, MUC5AC, MUC5B, MUC6, MUCL1, MUL1, MYCBP2, MYCLP2, MYNN, MYO15A, MYOC, MYRFL, MYT1L, MZB1, NALF2, NAMPT, NAPRT, NBL1, NCBP2L, NCR1, NCR3, NDFIP1, NDP, NDUFS6,
NEGR1, NELL1, NELL2, NETO1, NETO2, NEU3, NEURL3, NFXL1, NGF, NGFR, NGLY1, NHLRC3, NHLRC4, NID1, NID2, NKAIN4, NKIRAS2, NLRC5, NLRP2, NLRP3, NMB, NMD3, NMU, NOCT, NODAL,
NOG, NOTCH2, NOTCH4, NOTUM, NOX1, NPC2, NPFF, NPFFR2, NPNT, NPPA, NPPB, NPPC, NPVF, NPY, NRG4, NRN1, NRN1L, NRP1, NRSN1, NRTN, NSD1, NSUN3, NSUN4, NSUN5P1, NT5E,
NTAQ1, NTF3, NTF4, NTN3, NTN4, NTN5, NTNG1, NTNG2, NTS, NXPE4, OAF, OBP2A, OBP2B, ODAPH, ODF1, OGN, OIT3, OLFML1, OLFML2A, OLFML2B, OR1D5, OR2M1P, OSBPL1A, OSCAR, OTOGL,
OTOR, OVOS2P, OXT, P3H1, PAAF1, PAEP, PAM, PAOX, PAPLN, PAPPA, PAPPA2, PATE1, PATE2, PCBP1-AS1, PCOLCE, PCOLCE2, PCSK5, PCSK6, PCSK9, PDCD1LG2, PDCD2, PDGFA, PDGFB, PDGFC, PDGFD,
PDYN, PEAR1, PELI1, PENK, PERM1, PF4, PF4V1, PGAP2, PGAP6, PGBD2, PGBD4, PGF, PHGR1, PHPT1, PHTF2, PI15, PI16, PI3, PIGR, PIK3IP1, PILRB, PIP, PKD1L1-AS1, PKP4P1, PLA1A,
PLA2G10, PLA2G12A, PLA2G12B, PLA2G1B, PLA2G2A, PLA2G2C, PLA2G2D, PLA2G2E, PLA2G2F, PLA2G3, PLA2G5, PLA2G7, PLA2R1, PLAC1, PLAT, PLAU, PLAUR, PLEKHM1P1, PLET1, PLG, PLGLA, PLGLB2, PLOD1, PLPP4, PLTP,
PMS2P1, PNLIP, PNLIPRP1, PNLIPRP2, PNLIPRP3, PNPLA3, POFUT1, POLR3KP2, POMC, POMZP3, PON1, PON3, POP5, POSTN, POTEC, POTEI, PPBP, PPCS, PPIH, PPP1CB, PPP1R3A, PPP1R3B, PPP1R3C, PPP6C, PPY,
PRAG1, PRAMEF19, PRB1, PRB2, PRB3, PRB4, PRDM15, PRDM6, PRDM8, PRDM9, PRG2, PRG3, PRG4, PRH2, PRICKLE4, PRIMA1, PRKN, PRL, PROC, PROK2, PROS1, PROZ, PRR4, PRR9, PRRG4,
PRSS1, PRSS12, PRSS16, PRSS3, PRSS33, PRSS8, PRTN3, PRY2, PSAP, PSCA, PSPN, PTGS1, PTH, PTHLH, PTN, PTPRC, PTPRR, PTTG1IP, PTX3, PXDN, PXN, PYY, PYY3, PZP, R3HDML,
RAB33A, RAB42, RAD1, RAD51D, RARB, RARRES1, RARRES2, RASSF1, RASSF7, RBM22P1, RC3H2, RECQL5, REG1A, REG1B, REG3A, REG3G, REG4, RELN, RELT, RETN, RETNLB, RFESD, RFPL4B, RGN, RGS4,
RHBDD2, RHBDF1, RHOB, RHOBTB1, RHOH, RHOJ, RHOQ, RHOT1, RIC3, RLN1, RLN2, RLN3, RNASE1, RNASE10, RNASE11, RNASE12, RNASE13, RNASE3, RNASE4, RNASE6, RNASE7, RNASE8, RNASET2, RND1, RND3,
RNF130, RNF138, RNF144A, RNF166, RNF180, RNF186, RNF212, RNF217, RNF24, RNH1, RNLS, ROBO1, RPL21P44, RPL32P19, RPS26P17, RPS27L, RSPO1, RSPO2, RSPO4, RSPRY1, RTP2, RUBCNL, RUMY2, RUMY4, S1PR3,
SAA1, SAMD11, SBSPON, SCARA5, SCARF1, SCG2, SCG5, SCGB1A1, SCGB1C1, SCGB1D1, SCGB1D2, SCGB1D4, SCGB2A1, SCGB2A2, SCGB2B2, SCGB3A1, SCGB3A2, SCN1B, SCT, SCUBE1, SCUBE2, SCUBE3, SDF2L1, SDHB, SECTM1,
SEL1L, SELENOF, SELL, SELP, SEM1, SEMA3A, SEMA3C, SEMA4D, SEMA5A, SEMA6A, SEMA6D, SEMG1, SEMG2, SERINC5, SERPINA3, SERPINB9P1, SERPINE1, SERPING1, SFRP1, SFRP2, SFRP4, SFT2D2, SFTA2, SFTPA1, SFTPA2,
SFTPC, SH2D5, SHISA2, SHISA3, SHISA5, SHISAL1, SHISAL2A, SHMT1, SINHCAF, SIRPA, SIRPB2, SLC25A47, SLC26A10P, SLC35D4, SLC39A13, SLC39A3, SLC6A10PB, SLC71A3P, SLIT2, SLN, SLPI, SLURP1, SLX4IP, SMCP, SMIM29,
SMOC1, SMOC2, SMPD3, SMR3B, SMYD2, SNAPC3, SNED1, SNHG12, SNHG20, SNN, SNX27, SOD3, SOFU1, SOST, SOSTDC1, SPACA3, SPACA4, SPACA5, SPAG11A, SPAG11B, SPARC, SPARCL1, SPATA12, SPATA6, SPDYA,
SPHK2, SPIB, SPINK1, SPINK2, SPINK4, SPINK5, SPINK6, SPINK7, SPINK8, SPINK9, SPINT1, SPINT2, SPINT3, SPINT4, SPMIP6, SPOCK2, SPOCK3, SPON1, SPON2, SPRR2A, SPRR2B, SPRR2D, SPRR2E, SPRR2F, SPRR2G,
SRA1, SRGN, SRPX, SRPX2, SRXN1, SSPOP, SSR2, SST, SSU72L2, SSU72L3, SSU72L4, SSU72L5, SSUH2, ST3GAL3, ST6GALNAC3, ST6GALNAC4, STAB1, STAB2, STARD5, STATH, STBD1, STC1, STYXL1, SULF1, SULF2,
SUSD6, SUV39H2, SVEP1, SYCN, SYT7, TAC1, TAC3, TACSTD2, TAFA1, TAFA2, TAFA3, TAFA4, TAFA5, TANC2, TAS1R1, TCL6, TCN1, TECPR1, TECPR2, TECTA, TECTB, TEKT5, TESMIN, TEX101, TEX29,
TF, TFF1, TFF2, TFF3, TFPI, TG, TGFA, TGFB1, TGFB2, TGFB3, TGM1, TGM2, TGM3, TGM4, TGM5, TGM6, TGM7, THBD, THBS1, THBS2, THBS3, THBS4, THPO, THSD1, THSD4,
THSD7A, THY1, TIMP1, TIMP2, TIMP3, TIMP4, TINAG, TLCD5, TLR9, TM2D2, TM2D3, TM4SF1, TM9SF2, TM9SF3, TMBIM4, TMC2, TMCO1, TMEFF1, TMEFF2, TMEM107, TMEM119, TMEM167A, TMEM178A, TMEM196, TMEM198B,
TMEM201, TMEM202, TMEM207, TMEM218, TMEM219, TMEM41A, TMEM44, TMEM52, TMEM52B, TMEM53, TMEM59, TMEM81, TMEM87A, TMEM9, TMEM95, TMIGD1, TMPRSS11A, TMPRSS3, TMPRSS7, TMT1B, TNC, TNF, TNFRSF10C, TNFRSF11A, TNFRSF11B,
TNFRSF17, TNFRSF18, TNFRSF19, TNFRSF1A, TNFRSF1B, TNFRSF25, TNFRSF4, TNFRSF6B, TNFRSF8, TNFSF10, TNFSF11, TNMD, TNN, TNR, TNXB, TONSL, TP53, TPSG1, TPTE2P1, TRAF4, TRAF6, TRAT1, TRH, TRIM10, TRIM11,
TRIM15, TRIM21, TRIM22, TRIM25, TRIM26, TRIM31, TRIM48, TRIM49, TRIM49D1, TRIM5, TRIM51BP, TRIM51EP, TRIM58, TRIM6, TRIM66, TRIM77, TRIM8, TRIM9, TRMT9B, TRMU, TSG101, TSHB, TSLP, TSPAN11, TSPAN14,
TSPAN2, TSPAN32, TSPAN4, TSPO, TSTD2, TTC16, TTR, TTTY11, TTTY6, TTTY6B, TTTY9A, TWSG1, TYR, U2AF1L4, UBAC2, UBR3, UBR7, UBXN8, UCMA, UCN, UGT3A1, UMODL1, UNC5A, UNKL, UPP1,
USH2A, USP22, USP3, USP34, USP41P, USP50, UTP14C, UTS2, UTS2B, UTY, VCAN, VEGFA, VEGFB, VEGFC, VEGFD, VIP, VIT, VKORC1, VLDLR, VPREB1, VPREB3, VPS29, VSIG8, VTCN1, VTN,
VWA2, VWC2L, VWCE, VWDE, VWF, WBP1L, WDR45B, WDR5, WDR59, WFDC1, WFDC10A, WFDC10B, WFDC11, WFDC12, WFDC13, WFDC2, WFDC21P, WFDC3, WFDC5, WFDC6, WFDC8, WFIKKN1, WFIKKN2, WIF1, WNK1,
WNT1, WNT10A, WNT11, WNT16, WNT2, WNT2B, WNT3, WNT3A, WNT4, WNT5A, WNT5B, WNT6, WNT7A, WNT7B, WNT8A, WNT8B, WNT9A, WNT9B, WRAP73, XAF1, XAGE1B, XCL1, XCL2, XG, YJU2B,
YPEL1, ZAR1, ZBTB16, ZBTB17, ZBTB40, ZBTB49, ZC3H11B, ZC3H14, ZC3HAV1, ZC3HAV1L, ZC3HC1, ZCCHC24, ZDHHC8BP, ZDHHC9, ZFAND1, ZFAND2A, ZFAND2B, ZFAND6, ZFP92, ZFR2, ZFTA, ZG16, ZIK1, ZMAT4, ZMYM2,
ZNF124, ZNF134, ZNF136, ZNF142, ZNF195, ZNF275, ZNF283, ZNF292, ZNF391, ZNF430, ZNF511, ZNF516, ZNF519, ZNF534, ZNF565, ZNF581, ZNF589, ZNF672, ZNF675, ZNF691, ZNF721, ZNF723, ZNF740, ZNF765, ZNF804B,
ZNF837, ZNF845, ZNF85, ZNF876P, ZNHIT2, ZNHIT3, ZP4, ZPBP2, ZSCAN5A, ZSCAN5C, ZSWIM3, ZUP1

Link: http://locate.imb.uq.edu.au/searchpages/HumanGO:0005576.shtml
